autosomal dominant nonsyndromic hearing loss 3A
Homo sapiens, GenCC gene-disease validity submissions

Identifier: MONDO:0011103

Genes (1):
- GJB2 (gap junction protein beta 2): strong (autosomal dominant, Ambry Genetics); strong (autosomal dominant, Labcorp Genetics (formerly Invitae)) PMID:9620796 PMID:10807696; strong (autosomal dominant, PanelApp Australia) PMID:9529365 PMID:11179004
